# ZFP90 (ZFP90 zinc finger protein)

Organism: Homo sapiens
Source: ChEA3 tissue library, prostate
Content: genes co-expressed with the factor in samples of this tissue

Co-expressed genes (300):
DEFB109B RP11-403P17.5 RP11-303G3.6 RP11-586K12.13 RP11-433C9.3 RPL23AP51 RP11-15B24.3 OR6E1P AC025263.3 RP11-382B18.5 ALPI REG3A DEFB131A GLUD1P6 RP11-605P22.1 RP11-506K19.1 WFIKKN2 RP11-123K3.4 PARP4P3 RP11-192I24.1 BMS1P21 IGKJ2 SIGLEC6 PPP1R2P1 AC004381.8
RP5-937E21.8 RP11-343C2.7 CLDN34 ARSLP1 RP11-536C10.20 OR8T1P AC055876.1 RAB40AL SIGLEC22P RP11-407P15.1 CSH1 RP1-172N19.1 CTD-2313N18.7 SMURF2P1 RP11-1221G12.2 XX-FW81066F1.2 RP11-402G3.5 GOLGA8M RP11-403I13.4 CTD-2547E10.6 DEFB109D AC073135.8 CICP6 PFN1P3 RP11-536C10.12
RP13-33H18.1 RP11-77K12.5 FAM238A RP11-481L19.3 EEF1DP2 GOLGA2P2Y ANKRD62P1 PGA5 CTD-2285G11.1 RP13-210D15.4 RBMY2BP ADGRG3 BPIFB9P RP11-697N18.3 AP005242.1 RP11-795F19.5 PCBP2 TMEM247 AC005779.2 HSFY2 RP11-215A19.2 ANKRD18CP AC007228.8 IL21 RP11-157L3.6
RP11-844P9.2 RP11-508N22.9 RP4-614O4.11 CTD-2649C14.1 CSPG4P5 TRGV1 RP11-23J9.6 RP11-23J9.7 CSH2 CHST4 IDSP1 AC010642.2 ANKFN1 RP11-474N8.9 RP11-182J1.14 RP11-342A23.1 FAM74A3 TRGV5 BCRP7 RP13-228J13.10 ENDOU GS1-600G8.4 GS1-124K5.8 RP4-809F18.1 LINC00674
ESRRAP2 AC090774.2 RP11-885B4.2 ANTXRLP1 LDC1P RP11-100G15.10 RP11-145E5.5 MRPL35P3 CYP4A26P AC093063.2 ENPP7P1 SMIM2 RP11-369J21.13 IGKJ1 AP002884.2 RP11-403F21.4 MRPS31P4 RP11-727A23.1 TRDC ZCCHC18 AC016582.2 RP11-98L5.5 SPTLC1P1 ABCB1 TEX21P
AC023908.1 CR848007.2 OR2A1 FAM187B2P RP11-141C7.5 GOLGA8O TBC1D26 CTXN2 OR5BT1P BMS1P7 RP11-727A23.8 RP11-402G3.3 ULK4P1 RP13-210D15.9 TSSK1B ATXN3L RP11-73B2.6 ZNF705A VPS11 RP11-64D22.5 RP11-212P7.1 CLCP1 UBE2Q2P6 AL365273.1 RP11-193F5.4
CTD-2104P17.1 GS1-114I9.3 ATE1OSP OR9K1P PPP1R2P4 TSSK2 ENPP7P7 BMS1P3 MIPEPP3 ZNF512 ENPP7P3 GPR79P RP11-392E22.5 KIZ INHCAP OR7E101P ACKR5 RP11-741G21.1 FAM90A2P FAM86KP SAA2-SAA4 GS1-259H13.13 CAPN3 NME2P1 RP11-505K9.4
ULK4P2 CCDC33 FIGNL2 LILRA4 RP11-81A22.5 SPDYE18 FGF10 KLF17P2 RP1-37E16.12 OR5BK1P IMPA1P1 FAM86FP RPSAP41 HCG27 UBE2Q2P11 PGBD4P3 PYY2 RP11-266K4.1 FAM91A3P RP11-343C2.9 C5orf67 OR5E1P RP11-340E6.1 RFPL1 CYP4F24P
MALRD1 MRPL42P4 TCP10L CTD-2666L21.1 PIK3R6 PTP4A1P6 CD99P1 CTB-161M19.2 UGT2A3 CYP2G1P RP11-236F9.2 AC093724.2 RP11-404P21.9 C3orf85 LA16C-60G3.6 DASS-23B5.1 RP11-69H7.2 RPL13P6 RAB28P5 NRN1L LGALS9DP SCAMP1 GPR65 RP11-346J10.2 EEF1DP7
RP11-100G15.12 DEFB109A MOXD2P DMBT1 KRT8P47 RP11-551L14.8 HMGN2P27 RP3-370M22.8 PKD1L3 RP11-330M2.4 CADM3 TPTE2P5 RP11-401E9.3 FDPSP7 CICP4 RPL23AP11 AC092835.2 PRSS51 UBE2Q2P16 ZBTB32 OR7E12P RP11-1281K21.2 SIGLEC17P PTMAP3 NFATC3
SLC6A21P DRICH1 LA16C-306E5.2 PTCHD3P1 CCDC196 GCSHP3 CDX1 REP15 CLEC19A RPS4XP16 LGALS17A ZNF550 OR5AH1P ACOT6 OR52V1P RNF186 ENPP7P4 RP11-214K3.25 MTTP TP53TG3D CSPG4P13 SULT1A2 TCAF2P1 RP11-106M3.2 GRIFIN
NR2E3 AC009120.3 CCDC175 CELF6 RP11-529H20.3 FBP2 RP11-50E11.2 OR7E126P ENPP7P2 AC027682.1 GIMD1 CASP8AP2 GUCY2C IDI2 CCL27 ZNF705EP RP11-119D9.4 CLEC20A NINJ2 AGAP13P OR52H2P AC010547.9 RRN3P2 RP11-1223D19.1 RP11-206L10.8
